Organism: Homo sapiens
Source: Enrichr library Rare Diseases AutoRIF ARCHS4 Predictions
Set type: genes associated with a disease
Resource: https://amp.pharm.mssm.edu/geneshot/

Genes (200):
ZNF609, TRRAP, RALGAPB, PPP1R12B, ZBED6, MACF1, ZKSCAN8, MIB1, SMG1, WNK1, NFAT5, STRN, COL3A1, KMT2C, EP400, ATM, AKAP13, KIF13A, KAT6A, KIRREL1, PHIP, ATP8B2, NEK7, DCHS1, VPS13D,
FSTL1, COL16A1, LAMB1, DNAJC10, WDFY3, HERC1, NKTR, KDM3B, SCAF8, ANKFY1, DDR2, VPS13B, REV3L, RALGAPA2, UBR4, AHNAK, PTPRM, LTBP2, SVIL, PALLD, HUWE1, PXDN, RNF169, LMO7, OGT,
PRPF8, OGA, FLNA, CEMIP2, SACS, CTNNA3, ALPK2, TPR, HECTD4, ROCK2, ARHGAP35, CPLANE1, SF3B1, COL5A2, XPO4, PDLIM5, BIRC6, SFT2D2, FKBP10, CREBBP, KANK2, UBR5, NDST1, ANKRD17, DST,
AFF4, CKAP4, TRIP12, FERMT2, MXRA5, MPDZ, PTPN14, PCNX1, CDH11, VCAN, SPAG9, TNRC6A, HECTD1, ASXL1, PCM1, ERBIN, FNDC3B, H6PD, CPD, NOTCH2, RABGAP1, DYNC1H1, ATP2B4, ARHGEF12, NF1,
TEAD1, SPG11, SYNE2, LTBP1, ADAMTS9, RANBP2, CRIM1, AMOTL1, TECRL, MTCL2, EPG5, FAT4, ADGRA2, DENND5A, ZC3H11A, SP1, VPS13C, RYK, EP300, UBR3, NSD1, HEG1, CLASP1, NIPBL, SOS1,
SETD2, LAMA2, UTRN, SLK, PRRC2B, NR2C2, PLCG1, PTPN21, WDR26, YLPM1, SRRM2, USP34, KMT2A, DOCK1, IGF2R, DDX17, COL12A1, TAOK1, COL5A1, HIPK3, EVC, ARID1B, HP1BP3, BLTP1, MED13,
PARVA, ZNF704, ESYT2, SH3PXD2A, BPNT2, TNPO1, CHD6, CEP350, PRRX1, FN1, IL6ST, NID1, PTAR1, LAMA4, UGGT1, TRIO, PTPRK, LAMC1, COL4A5, GSK3B, POGZ, AP000769.1, GOLGA4, TLN1, MYOCD,
TMEM131, USP24, TRAM2, HDLBP, LAMB2, JCAD, ROCK1, SFPQ, LRP1, MYCBP2, AFDN, HERC2, BOD1L1, ARID1A, LPP, SLC12A4, CCDC80, ADAMTS2, BMPR2, SEC23A, SOS2, SPTBN1, KIF5B, TAF1, AC013461.1

Gene list: Lujan Fryns syndrome
